E2F7 (E2F transcription factor 7) (part 1 of 2)
Homo sapiens, TFLink, small- and large-scale evidence

Targets (6524):
SEMA3B, NDUFB7, SPARC, ABHD12, MRFAP1, ZNF620, GORAB, TLE3, C12orf60, ALDOA, SDHD, GPX8, RPS6KA5, FBXO36, ING1, PCK2, SNRPB, TUBB2B, MRPL52, TMEM45A, UGGT1, H3-3A, MOSPD3, PLAUR, MSH6,
TMEM52B, CHCHD2, CALHM5, SLC35A4, RAB34, FCF1, KCNJ11, RNF20, ADAMTS9, SLC35E2A, EOGT, MEOX2, STAG1, INAFM2, SIGMAR1, TMEM50A, TMEM138, STAM2, SEMA5A, GRB7, SCARB1, HIBCH, TYW1, DYNC2LI1, TMEM87A,
RNF24, CPED1, CEP135, CCDC40, TPGS2, ROCK2, UVSSA, FOSL2, PRC1, SET, MSH3, POLR3K, PSMB3, SLC39A7, SH3D19, HSPB2, NSMAF, ANKRD17, RPS26, TOP3B, EEF1AKMT4, DENND4A, C2CD3, MAPKAPK5, EHMT1,
DCAF6, REL, SNAPC2, PTPN4, SCN7A, CD55, FLNA, SIN3A, TRAPPC13, UBA6, NPTN, DDX39B, CIMIP5, CDK5RAP1, ARV1, ICE2, ADAMTS1, TAS1R1, H2BC21, SARS2, CDC123, KCNH4, NFX1, ZNF610, DCLRE1A,
CBY1, SMC1B, LGALS1, SRPK1, STRIP2, PDLIM7, SH3BGRL2, COMMD5, TERF1, SP110, ZNF444, UBE2N, EHBP1L1, CHCHD4, POLR2B, H2AZ2, PDAP1, ODAD4, SIRT4, LMF2, COX15, POLI, FBF1, ZC3H11A, ERCC1,
ADK, SNX1, NFIX, DSE, HACL1, SIRT3, CFAP54, DBF4B, PSMB1, ZFYVE19, TAF1D, WDR4, TMED1, NUP160, RPS17, UBIAD1, ERCC5, ZNF12, CPT2, PPP1R21, THG1L, SFN, USP49, LCA5, TTC9C,
RUNX1T1, MEF2D, ADGRA2, HAUS8, HESX1, LIPT1, TBC1D7, CREB3, OST4, ACOX2, OPA1, IAH1, MAST4, LMOD1, RBM23, PPM1K, HMCES, ASCC3, IKBKG, PSMC2, MKRN1, SYN1, FEZ2, SEMA3D, KIFBP,
SYNC, TSHZ3, NSUN2, NCKAP5L, COA3, WDCP, CORO6, PSMD5, REX1BD, EFCAB11, FAF2, RMND1, TRIM59, RGS5, TRIM45, GTPBP10, CDC42EP4, BOD1, STAU2, CLPB, PSMD7, TBL1X, TAX1BP3, STK3, MSN,
GPR157, BNIP3, TCTN3, KIAA0586, CTSA, SLC25A6, KDM6B, FGF5, ZCCHC2, CDC6, FLRT2, NR4A2, PXMP2, DPYD, UBE2D2, OAZ2, TOB1, PRKRA, MCM3, ADGRG6, TRABD2A, WRAP53, AHCY, CCDC68, HIRIP3,
NUDT6, PJA2, SGCE, DNAJC17, EPN1, NRXN3, NACC1, KRTCAP2, NGDN, RGL1, MACF1, MNS1, ZFP62, NABP2, SAPCD1, KRAS, ZMAT5, ARAF, DRG2, PRAG1, RPS20, SAP18, GTPBP3, ELP2, MAPK3,
CTDNEP1, HSPA2, ZNF639, ECH1, EXTL3, L2HGDH, PLEKHH1, GVQW3, GK, SP1, NUDT5, UFSP2, POLR2A, MRPS9, POU2F1, UTP4, GPBP1L1, ERI3, TPT1, CBX3, STX10, ZNRD2, MYL6, FNTA, DMAC2L,
TIGD5, GATAD2B, TGFBRAP1, UTP23, KIF23, GTF3C2, TAF11, SLCO4A1, AMOTL2, H2BC14, GUF1, C3orf38, CDC37L1, TMEM128, CCDC167, AGPAT1, RNF5, ZBTB37, RBKS, SPAST, EIF4E2, DNLZ, CLNS1A, FBXO34, STC2,
ARRDC3, LDB1, CASP6, ATF6B, ADAMTS3, ZNF277, ZFP91-CNTF, HSD11B2, LTBP4, ARPC2, POLR1E, AK8, DUSP28, SPINT2, NSRP1, CYB5B, BBX, APPBP2, TNPO3, TERF2IP, C12orf76, TAMALIN, RBM34, EEF1AKMT3, MMP19,
ANGPTL4, CPSF2, FASTKD2, ZNF766, PPP6R3, UMPS, WDR62, TMEM109, THEM6, EPB41L5, TRAPPC1, CD44, DGUOK, ZNF227, TPRA1, CYB561D1, ZMYM1, ACTR2, BEST1, CCDC30, ZC3H4, PHGDH, FAM222A, THBS1, GPR162,
CCSER2, ADAR, EDN1, LETM2, PDGFC, TMEM170A, FXYD3, ANKFY1, UBC, ZNF562, RCOR3, GRPEL2, PIGP, CPT1C, ERBIN, UBALD2, IPO7, RABIF, RAMP1, NECAP1, MIDN, SLC25A37, DDX47, NUMA1, SEZ6L2,
APEH, ABTB2, DDR2, STIP1, CIAO2A, DHDH, BCAR3, AHRR, LRRC42, PLAG1, RPL13A, SRRM1, ATP2B1, BSG, NKRF, USP36, MFAP1, STUM, COPS7A, SPAG7, PEF1, RHBDL1, LZTS2, CLASRP, ABCB6,
BCL2L13, MDH1, ANKUB1, TROAP, ZNF407, IFNAR1, PPP4R2, DNAJC11, DUSP11, ANKRD28, BAG6, CZIB, DDIT3, NCAPH2, TXNDC17, EXOSC5, AKR1A1, ARID5B, DCUN1D4, LAMB2, ARID3B, PGM3, TMC4, METTL15, ARL6IP4,
FRRS1, SREK1IP1, LYSMD4, PIP4P2, ALOX5, CNTLN, COPS5, CPEB1, POLR2L, S100A6, SERINC2, AFG2B, PDIA4, HMGB2, CCNH, XXYLT1, GLYATL2, PLA2G4C, TBX10, OBSCN, NXNL2, GBE1, FAM76A, FCRLB, ADSS1,
TMEM205, SPC25, IMP4, ZDHHC7, PIWIL4, ZNF343, NEK8, SLC39A14, ACAP3, UST, GPR3, RIOK1, ZNF740, CUL5, THAP2, TNS1, DBF4, ISY1, FAM162A, HEMGN, SDF2, ARNT2, KATNBL1, PAXIP1, GATAD2A,
RNF145, PLEC, MDP1, INHBA, DNASE2, SEPTIN9, MGA, GPR176, MISP3, AXL, IGF2BP3, RNF7, PTPN9, BCL3, ATP13A4, TK2, HELLS, RASA2, PLSCR4, POGZ, FABP3, LCORL, TAF1C, FKBP1B, HTATSF1,
FAM149B1, POLE, PALLD, SERPINF1, NDEL1, ATF5, DXO, RTEL1-TNFRSF6B, FLVCR2, TCF7L2, SPC24, ARMC7, WDR11, CSGALNACT1, CMC2, COPB2, DNMBP, RBPMS, TRIP11, EAF2, ZNF92, WBP1L, UQCRC2, ZNF484, CENPS-CORT,
LAMTOR3, RND2, EFHC1, VTA1, HACD2, LOXL1, SLC35B1, UXT, BET1L, FOXD1, TCF3, PRPSAP1, COG1, SNRPA, HOMER1, NOL12, STMN3, OGG1, PRMT5, ASDURF, MFSD1, ZNF217, MYBPH, SH3GL1, FJX1,
VAMP2, RBM27, FOXN2, AKAP11, IKBIP, RRP12, COG5, CNIH3, MAP3K14, DOP1A, SLTM, AKIRIN2, SLFN12, EZR, JAK1, SPECC1, ZNF564, DSTN, ALDH9A1, FZD1, FBXO4, BAZ1B, PEG10, HTRA2, PRMT1,
SUSD6, SLC9B1, DERL3, HADHA, LMBRD2, LRRC28, SHH, NUDT9, CKLF, SF3B1, MLEC, ENO3, PDLIM5, MMP16, NCOA7, FNIP1, VIM, CDH3, ZBED3, APBA2, MIA3, DNAJB1, RIBC2, TRIM56, CALD1,
ATRIP, OGDH, CAP1, DHPS, GIPC2, MUTYH, SGCZ, CPSF6, KANSL2, ZBTB25, DNM1L, LTV1, HAPSTR1, ARPC1A, IMMP2L, CTSB, ZFYVE1, LMLN, DKKL1, ZFPL1, ACAD10, TCEA1, CILP2, C2CD5, NUP42,
PDP1, ATP5F1D, LRIG3, GCLC, ACTR3B, AP1M1, SLC16A4, STX3, SOCS2, FKBPL, RRM1, SPOP, ZNF543, KNSTRN, TCP1, FANCA, PPDPF, RPUSD1, ALDH2, LRRC59, HOXA5, TLCD2, TMEM260, TESK2, C1orf35,
AUNIP, BPHL, ATG5, STAT6, SLC25A42, OLR1, E2F7, LRCH3, ATAD3A, GOSR2, C4orf36, ZNF48, COL1A1, SCML1, IRF2, COL27A1, ACTA2, COX18, CKS1B, NMT1, ATP6V0A1, TRMT5, JMJD6, SDHA, DLGAP5,
HNRNPF, NSA2, RUFY3, MBD3, MYL12A, HACD3, IDH1, ATP6V0E2, DYNLL1, PLA2G4F, POMP, TFPT, RNF19A, OSMR, ADPRS, PCDHGC3, SYT1, MICAL2, E2F3, PRR3, BCAT2, PHF20, SC5D, PAPLN, LCAT,
PER2, RBAK, ZNF575, CD248, RPS13, ZNFX1, SRSF9, CIC, FAM111B, AKAP8, MED9, FAM86C1P, PDLIM1, SZRD1, NR1D2, SF3B4, H3C1, ZBTB40, CLTC, KCNIP2, WDPCP, ARID1A, TRIM46, SFR1, CHTOP,
ZFAND2A, CREB3L1, GLA, INTS5, HAUS2, LUC7L2, VCPKMT, HEXIM1, VPS13D, LAMC1, RPTOR, CPLX2, NRDC, TTK, NUP58, PICALM, CFAP52, TARDBP, PNPT1, NIN, SLC75A1, RPL7A, STAM, MYEOV, PARP10,
PLA2G6, UTP25, RAB29, BRINP2, ITPRIPL2, ATF2, ITGA5, PEX11A, LDB2, AXIN1, FEM1B, TNFAIP6, C1orf21, HOXB5, ESYT1, ABI1, SLC10A7, CCDC34, IFT122, UQCRH, POLR3H, EOLA2, GPD2, RDH11, TAGLN,
DNAAF3, DYRK4, TAMM41, DDX55, OGA, MORF4L2, PCNA, DHX15, BHLHE40, USP54, G6PC3, ANKRD54, YBX2, NDUFA11, ANKMY2, N4BP2, ETV2, YTHDF2, HSD17B12, PKP4, LYPLA2, PIP5KL1, DMC1, ZNF107, RBM25,
FBXL3, MAK, GPAA1, KCTD6, HNRNPUL1, AKAP10, FIG4, DHX8, SLC11A2, LARP1, RBM43, HOMER3, USP32, CARS1, PDE4D, METTL2B, JOSD2, GTF2H4, MEA1, EHHADH, ZIK1, WDFY3, ARHGAP21, FBXO15, MADCAM1,
RHOF, RNF31, RAD23B, PPM1D, PTGER4, EIF4E, EFNB3, MYL12B, FASTK, FKBP7, RAD54B, CHRAC1, NYAP1, OPN1SW, VMAC, TMEM62, COTL1, B4GALT3, GNAI2, KDM1A, NAA50, MOB1B, AREL1, PIPOX, CEP290,
WDR93, RPS10, GIT2, SCAI, RHOA, EVA1C, XPO6, CALR3, ADAMTS10, SH2B1, CCDC77, USP53, CCDC6, ERGIC1, RAB4B, SQLE, TLN2, SOS1, DNAL4, MDM4, EPM2AIP1, ANKRD13C-DT, ZNF808, PRR7, ANP32A,
EIF4A3, CSK, IRF7, KCTD1, RHOBTB2, TSPAN3, WASHC3, TMPPE, RPL9, KLHL41, PHACTR4, FNBP4, TRMT61A, MED26, NUBP2, NFKBIL1, ZNHIT3, RPL35A, COQ8A, GPER1, DCAF12, WNK4, CDKN1A, NLRP10, TENM4,
FN1, POLR2H, C19orf47, MARCHF5, NRP2, NID1, NDUFAF6, IGFLR1, GALM, TICAM2, DDX17, ZNF76, TAS2R1, WNT5B, WDR1, CTRC, BRCA1, PXN, HNRNPA2B1, UNC5B, UBXN4, CHTF18, ATXN10, CPA4, SAMTOR,
NREP, ANGPT1, PREP, LDLR, AAK1, SSH1, SLC25A14, DTL, CSNK1E, PPTC7, PNPLA8, SIDT2, MB, PPFIA3, FHL2, CDKN2D, NPM1, NTPCR, TGFA, DLG2, CHMP5, CRELD1, TPRG1L, SLPI, CREBZF,
USP11, CIRBP, CARM1, ACSS2, TARS1, STAB1, ETV6, SETD5, PTBP1, TRUB2, RECQL5, SMG5, CFAP91, SALL2, RPUSD4, PHF19, BLID, MAP4K3, ACAD9, CNOT6L, DUSP6, SNF8, HSPB6, PGP, DHRS1,
AIDA, MZF1, EMC10, NELFB, PQBP1, CCDC159, TAF7, GRK4, SYNGR4, CYP2J2, MGLL, CNPY4, PRSS16, ADNP2, TRIM25, BLOC1S5-TXNDC5, UBA52, FRG1, WDR73, ZNF501, ETFA, DNAJC25-GNG10, TPBG, ZNF598, ZSWIM3,
AMDHD2, JAG1, UBXN2B, ZAR1L, CHEK1, ADCK2, KDM3B, TFDP2, ATP5PD, EIF4A2, SNX5, ADCY9, PPIE, RELN, ACBD6, TMEM126A, FAM186A, SMIM12, USP20, PNPLA6, ASB1, RMND5B, DPP4, RRAD, TMUB2,
LRP10, PSME2, SDF2L1, EFL1, LONP1, GGA3, COX7A2, PSMC3IP, TPP1, ABCC10, RPL37, NGRN, BCAS3, PROCR, ZFTRAF1, LCTL, HDAC4, SLC5A6, CYB5D1, TTC13, SEC24A, PHF5A, TXNDC16, THAP4, POLR2J,
PIK3R4, BMP2K, COLEC11, PPCDC, SLC35D1, PKM, ADAMTS6, ATP1B1, TFE3, SLC35G2, SCAMP4, FNDC3A, NOP53, POLB, UQCR10, CPLANE2, MAGI3, CDCA4, YPEL4, SOWAHD, POLR3A, TADA3, TGS1, SECISBP2L, MTHFD1,
ITSN2, MAPK6, TAF3, ARPC4-TTLL3, PRR12, PTPRG, CNOT3, GPAM, C14orf93, LIAS, EIF5, DNAJB12, C11orf24, SLC12A8, ERI2, ZNF649, VPS29, PABPC1, NIBAN2, SPCS1, AP2S1, EFNA4, GAB1, ACTMAP, CHP1,
USPL1, EDEM1, ZNF581, YPEL2, KDM5C, SNRNP25, ODAD1, MKNK1, ZNF770, TMEM245, RAP2A, BCS1L, CHCHD3, EEF1E1-BLOC1S5, MRPL10, CCNI2, ZNF611, TMBIM4, SENP7, EPHX4, ZBTB17, GPSM3, NT5C3A, ZNF836, GRAMD1A,
CUX1, PMCH, ENTR1, CLCN3, USO1, ACTB, POM121, GLRX2, TMEM80, YARS1, ENTREP3, SP2, MMRN2, EXOC1, AP3M2, UGCG, CCAR2, NR1D1, ZNF709, PHKG2, OAT, NLRP14, ZNF101, SAMD4B, TBC1D15,
EFHB, GOLGA3, ZNF397, FAT4, FBXL8, NCDN, ITGA1, PRRT2, CERT1, NDUFS1, GLIS3, ARAP1, PEX5, URB2, CORO7, CEP41, ITGAE, SLC7A7, ZNF35, INO80E, MEPCE, CENPM, NDUFA2, ACSF2, SPINT1,
SH3PXD2B, DDB2, ARHGAP15, SYNJ1, PGLS, RAB5C, CPEB4, BOLA1, TMOD3, RAB28, SLC25A40, VPS26C, ESD, AGRN, ESM1, CAPZA2, SELENOW, NSD2, PRIMPOL, ZNF425, PSMG4, RD3L, CFB, KRTAP2-4, ABHD14A,
DHRS3, CPEB2, REXO2, CP, ATP2A2, TRMT2A, PROSER3, SNX4, RASL11B, DERL2, CNNM2, SBDS, NUP54, ACAT1, FOSB, ATP2B4, ZNF367, FRAT1, ARID4B, ZNF721, CENPS, PTPRM, TMT1B, KIAA0319L, POLA2,
SAXO6, ARHGEF9, NUAK1, ST7L, RASL11A, SLC16A2, ZFAND3, LOC112694756, MCM2, STX16-NPEPL1, ANKRD11, RALB, CCT3, QTMAN, GFPT2, CPAP, MGST3, PIGW, BCCIP, RALA, PRCC, TBX3, IL5, MXRA7, FOXP2,
GNAT2, NUFIP1, HPS5, TULP2, PMVK, ING4, SF3B3, FRS2, ICE1, MCM6, PPP2R1A, EPB41L4A, SOX6, TRIM13, PLIN2, TZMP1, ADAMTS12, NPRL3, HSP90AA1, TAF10, MZT1, FUBP1, ANXA2R, ZNF668, GANC,
HSPB2-C11orf52, CDC7, MRNIP, GINM1, ASXL1, SLC2A8, SNRNP48, GAS1, PTDSS1, CNOT10, HIF1AN, ACVR2B, RABL6, JMJD8, PTEN, MED24, H2AC21, CSTPP1, DYNLT2, MRPS11, CDC45, MDM2, PARD6A, VMP1, PDF,
IP6K2, NSUN6, POLD3, BLM, PPT1, NEIL2, RAD51C, ATP6V1A, GABARAPL2, ATG4D, ERRFI1, BRSK2, EIF3B, ZNF184, HLTF, LMBR1L, PTPRH, HSPB9, ATF7-NPFF, MARCHF8, SGTB, REPS1, COL1A2, ABCF1, DDX10,
AP5S1, CDC42EP5, DPAGT1, CAGE1, NCOA6, PARN, LAMA3, ZBTB1, CNP, ASNSD1, RXFP4, IFIH1, ARL15, SUPV3L1, PLCD4, ETFRF1, C1S, SIRT6, TSC22D2, HPS1, SMG7, GPC2, ELAC2, TGFB3, HDAC9,
CCDC107, TMBIM6, WRAP73, CAV1, ZNF432, DCP2, CD37, POLR1B, EPS8, NCAPG2, MTG1, SLC25A35, EIF1AD, GPN1, VEGFA, DGKG, CDK13, CMBL, IPO8, TEPSIN, SLC25A26, LRIG1, PLCB4, ZFYVE16, TYW5,
GINS4, STAG2, GTF2B, RNF26, CUEDC1, ANKHD1, DDX19A, B4GALT5, CANT1, SDCCAG8, CEP63, COX10, PSORS1C1, HSPA1A, ST3GAL4, NSMCE2, IQSEC1, ZFP36L1, ZFAND2B, RHBDD2, TRDMT1, BMF, FKBP15, CHUK, ZNF141,
PARP6, ZSCAN2, SHISA5, HNRNPA3, KRCC1, CHRNB1, SCN8A, IL32, ALKBH2, ZNF524, GOLGA5, NEMP2, ANKRD24, H6PD, IQCN, SRD5A1, NDUFB2, CHFR, FICD, C19orf44, CCNF, TRIM28, DDX19B, CCNE2, ZNF654,
DYNC2I1, R3HDM1, SMG6, ZNF471, CHERP, SLC12A4, E2F1, ABHD11, CDK9, DRAM2, KCTD5, RPL22, POLR1G, EIF1AX, ZNF3, ATP6V1F, PBLD, ARL14EPL, JADE1, ULK4, TEAD2, SLX4IP, TCAF1, GHDC, PRR11,
CSNK1D, ZNF784, CSKMT, SERTAD2, SGO2, SMARCAL1, SSBP4, INKA2, RHBDD1, PIAS3, SLC25A32, CENPF, VPS13B, DYNLT4, PPME1, SOX7, SUV39H2, DAG1, NAA38, MOV10, COPS4, C19orf38, CD302, PIAS1, MKKS,
MAPDA, NRM, ARMC10, CAPZB, RHBDD3, ALG5, ZNF579, TSPAN10, MPV17, MMACHC, EIF2B4, M6PR, PIGBOS1, LRPPRC, TBC1D17, RNF130, ZSWIM4, ACAA1, MARK2, CEND1, ANGEL2, KCTD9, HRCT1, DNA2, TSN,
RASSF8, TMEM256, RSPO2, ZCCHC8, ZNF804A, POLDIP3, DUSP1, GTF2I, PDCL3, CEP192, POP5, QTRT1, MASP2, SLC38A2, CDK19, MYO5C, CBR4, PPP1R3E, ZNF214, SLMAP, CHLSN, RNASEH2A, NCLN, MAP3K20, NEMP1,
DDX18, ANKRD13C, NFE2L2, RETREG2, ANKRD34A, CFAP96, POLK, ZNF827, CLPTM1, SMTN, DUSP16, HMGN2, CDK15, PRKAB2, RPS19BP1, TFRC, SPSB3, SPDL1, TTC31, MARVELD3, TUBA1A, ADAT3, ELOF1, SEMA6D, LMBRD1,
SRPRA, UPP1, HMGN5, HAUS1, STRN4, RFTN1, DUSP5, CCDC47, WWTR1, SIPA1L3, CASTOR3P, EIF3J, ATP5PF, BTF3L4, KATNB1, OGFOD2, IMMT, PNPLA2, ZNF788P, TMEM59, PDHX, CCND2, MUS81, VPS37B, GTF3C6,
UPF3B, CXorf58, VPS9D1, ISYNA1, FDXR, TRIM35, STK10, CCDC61, TPP2, FMNL3, RBBP8, UBE2M, STIM2, AHSA2P, ACTR3, CD200, FAM107B, TTC21B, FAM177A1, CDC5L, PPOX, TBC1D16, AMACR, KEAP1, CCDC126,
CYREN, USP2, ADGRE2, LRRC8A, HSD11B1, ZNF148, PPFIA1, PLEKHG4, YAE1, ZNF789, RSRP1, MED16, IL40, SLC20A2, ZFP91, DCAKD, TIMM21, GPATCH3, SLC18B1, MFSD6, PLCXD1, CCDC102B, TOE1, KLHDC10, MYO1B,
IP6K1, UTS2B, WASF2, LIN37, ATXN2L, SH3RF2, INTS13, BPTF, TMPO, H2BC11, PMEL, NFE2L3, HSCB, EHD4, ARID1B, GTSE1, SPEN, CDHR3, CTC1, QPRT, DGKA, C11orf91, DNAJB5, PHOSPHO1, RPS25,
TLCD1, CHTF8, DARS2, MRPS18C, DUSP10, TRIP12, SLC38A5, PRIM1, KRTAP1-5, GYS1, MIS18BP1, TMEM107, TAF6L, EP300, HSPA13, PCID2, SMIM10, MFN2, PCMTD1, PRKCSH, CACUL1, KDF1, ATF1, DIS3, SMNDC1,
HACL2, LRR1, FZR1, HOOK1, ZNF213, ZBTB22, PTCD2, MARCHF6, CSNK1G1, MAP3K3, STARD13, CD164, SETD1A, NIF3L1, SLX9, DLC1, ATG2A, MRPL47, ZMAT2, PHYKPL, IBA57, BNIP1, PLEK2, INSR, PLPP6,
RAB3A, PTDSS2, NUCKS1, CEP128, BAK1, METTL14, EPCAM, HEMK2, LACTB2, THSD4, NSUN3, KIFC1, CDPF1, RNPC3, RPN2, HGS, CAMKMT, GTF3C3, ID3, ZNF584, TIMM17B, HSP90B1, VNN3P, GLB1, AQR,
SMC1A, ZFAND6, EIF3D, SLC39A11, ZNF774, DUSP14, NDUFC1, BCL9, NET1, METTL1, SH3BGRL, FAM168A, TOPBP1, USP22, PLEKHG4B, THBS3, RBFOX2, KLHL42, EIF2S1, GAPDH, IKZF4, CDK2AP2, FGF8, CCDC183, BLOC1S3,
TLR1, RPS9, IGF1R, TDP2, EHD1, RPL28, MVP, CRKL, TMEM52, ZNF608, SPRING, E2F5, ZHX1-C8orf76, SLF1, ANAPC11, NMRAL1, AP4M1, HAX1, LIMA1, TCEAL9, TSPAN19, PARL, ANO6, ZNF417, WARS1,
LNX1, NOP58, ZNF787, GPR137C, PAK6, MED4, ZNF260, JUN, PPIC, PIK3CA, TEAD1, HES1, HOMER2, IFITM2, PISD, BANF2, OAS1, PTX3, PAFAH2, RALGAPA2, CCHCR1, ARL14EP, SMARCA5, PRPF31, ZNF623,
REV3L, OIP5, ZRANB3, DNAJA2, IFT70B, ZKSCAN8, MTRF1L, IL21R, UIMC1, TK1, SIL1, HMGA1, FAM43A, USP13, HINT1, GPALPP1, RXFP1, KBTBD6, CACNA2D4, COL20A1, ELP6, RRAS, BDNF, POLE3, CTNNBIP1,
MSANTD4, E2F8, FGFR4, FOXP4, TGIF2-RAB5IF, PRCP, CDC37, NASP, LOX, NFXL1, CD276, DFFA, EBF1, PGAP6, BRI3BP, RALGPS1, IGFBP5, HDAC7, CDKN2AIP, DHX40, PAPOLA, SMAD7, DNAJC28, POGLUT1, NME2,
ADSL, TANC1, C9, SOX9, CLDN6, BAG1, CYP51A1, BLOC1S6, ME3, NOXO1, ZNF142, ATP5PB, LCOR, PFKFB4, TMEM65, TMEM123, RIC8A, PLEKHM3, C4orf46, PAQR4, ELOVL5, EIF4G2, STIL, RTEL1, TMEM126B,
ZBTB20, TMED2, PLOD2, ATP6V0D1, ITGB8, EIF1, FBXL14, PEX14, NRAS, TMEM68, CCDC80, DDX1, COL8A1, IL4R, BUB3, CTSS, INPP5K, TEDC1, CTCF, SERGEF, BMPR1B, RPL39L, SRRM5, TMEM82, HES2,
MAP2K1, NFKB2, THOC1, HELB, DNMT1, MASP1, SLC25A44, CYB5A, OXR1, MOCS2, MRPS10, PDCD7, PGAP2, PHYHD1, PPP2R5B, ARPIN, SMPD4, REXO5, CDC40, ARHGEF11, TAFAZZIN, LIMS1, YY1AP1, LIN52, SPATA32,
RPRD1A, NELFA, TMEM223, ZC3H7A, MND1, CUL1, TATDN3, DBP, PPIA, BEND7, CALM2, AASS, ACER2, KRABD2, IFRD1, UBE2Z, ANKRD37, TMEM41B, ZNF19, SRP14, MED20, VPS4B, ZKSCAN5, C13orf46, SNAPC5,
HIP1, RAB8A, NUDT4, SORBS3, MTAP, FBN1, RMP64, ZNF718, ANAPC13, ETS1, PGAM2, ZNF460, TRIM6, PRKAG2, THRAP3, NMNAT3, CDC14B, NR2F6, LAGE3, DOK1, KLF13, SLC35E4, CYC1, GSK3B, PRRC2B,
XPC, PEX11B, CLCC1, CLUH, KIF1B, MON1B, ZSCAN9, HSPA1B, GREM2, NR4A1, ZNF219, NKTR, CXXC1, UBE2Q1, CD2BP2, SRSF4, SMIM14, C7orf25, BBC3, CSF1, DNAI4, TMEM186, CGRRF1, KRT7, QPCTL,
CHRNA1, ZNF488, EIF3F, ZFAND5, AKT1S1, HOXB7, PSEN1, NIPA1, MAPK14, KDM8, PIWIL1, PSMG1, AFG2A, GABRE, FGFR1OP2, RHCG, EED, COA1, TRIR, ACSL3, TERF2, TMEM102, CDK10, CDKL3, ANAPC5,
GHRHR, PRKG1, USP21, ZNF860, TCF19, TEKT3, PNPLA4, SUPT7L, U2AF2, NFYA, CCDC174, THAP9, NAGK, DNAAF5, SLC49A4, BBS10, FMO5, TMEM217, MBTPS1, MAPK13, ARHGAP1, TPD52L2, RNF182, UCHL5, PIDD1,
DSCC1, NEIL3, RBM12, COBLL1, BRIP1, MAFG, KIF1C, SLC30A6, GALNS, DDX60, TMEM150A, FAM180A, CCNYL1, BBOF1, PIGB, ZNF57, GNAS, STX17, ZNF221, MACROD2, DRAM1, HNRNPH2, C21orf58, USP35, H2AC12,
AFTPH, DIAPH1, CAVIN3, ZNF879, SMCR8, ANKRD36, RAPGEF6, TCF25, CNOT9, KAZALD1, SETD7, MINDY2, NANS, GLT8D1, FBXO5, GEMIN8, ZNF576, DNAAF10, BZW1, TAF5, ERAP1, PAICS, TAF2, MICOS10, TMEM97,
RAB26, ZNF775, TSPAN5, WDR48, PRRX1, PWWP2A, TRA2B, SLC16A1, ERH, COQ4, ANG, AMD1, PKIB, SMAD3, FOXK2, CENPBD1P, PDE12, SNRPE, ZNF682, CYB561A3, PSMB7, TMEM18, NAT10, PLK3, WDR6,
ERMP1, TEX28, IGSF9, ZBTB12, GNA13, RELL2, OXSR1, UBE2S, OTUB1, RELL1, OPRL1, MIGA1, CLDND1, FOXN3, REEP3, MRTFB, RER1, OGT, MTA3, WNK1, ABCA7, TOP2B, HM13, PIH1D1, UBE4A,
MNT, NDUFV3, INCA1, KLHL18, ETV4, MRM1, FTL, GART, GPR62, PKD1L2, CCDC169, KLF7, PCNX4, ARHGAP5, EFHD1, ZNF18, BLOC1S2, UBXN2A, GID4, SEPTIN10, SLC20A1, SMIM36, EME2, TAFA2, PTPRO,
TTC17, PPP2R3C, ALDH1A2, DNTTIP1, BDKRB1, ATF7IP, DCUN1D3, KLHL21, POT1, RPE, ACP6, NR2F1, SORT1, CLU, ANTXR2, DIAPH3, ARL4A, MBNL1, CADM4, MUC3A, CIPC, ANKRD13D, UBL5, PHLPP2, CDK4,
EMG1, FADS1, TMEM92, POLR2G, ZBTB3, G0S2, POC5, FUCA2, CEP170, PSMB6, TIMM10, DHX30, DHFR2, TIPIN, KLLN, GRSF1, NCBP1, AEN, YWHAQ, SEC11A, MTR, TBCA, TMCO6, LY6G5C, CCNDBP1,
CALCOCO1, GPN3, NPHP3, MSL1, ZNF276, TMEM120A, ATAD5, TECTA, ZBTB38, ZGRF1, UXS1, LRRFIP2, FOSL1, KAT2A, LGALS3, REXO4, TOMM5, ZNF843, CRNKL1, GLI4, FSD1L, MTARC2, SYNRG, RHOC, RBBP4,
LSMEM1, TLK2, SRSF2, TFPI2, FNBP1, EPB41L2, RGS20, SNX9, GGPS1, RFX8, C9orf78, RIOX1, INTS14, TMA7, SERINC3, CHPF, CEP170B, ATP6V1G2, PEX39, MRPL38, GLDN, SBNO1, PIKFYVE, MED6, RNF34,
PAMR1, KDM2A, SP7, KIAA2013, NFS1, NPAS2, PIK3R3, NDFIP2, MOK, DALRD3, BYSL, MRPL24, STXBP1, TRIM37, ITGB1, SPRY1, TBC1D8B, PAN3, WASL, OSGIN1, ZNF614, FKBP2, EXOSC2, CFAP20, KIF20B,
RCCD1, FAM53B, ASF1B, KHDRBS1, PKD1, MYG1, TMCO1, STARD10, PGM2L1, DNAJC16, CHDH, HDLBP, SEC16B, TATDN1, OAZ1, PRKACA, TMEM209, SH3BGRL3, PCOLCE, DIS3L2, FANCI, SLC2A4, STAG3, C4orf51, AP3S2,
ACOT2, CDK12, ATP5MC1, DHDDS, SBF2, MICALL1, NDUFB11, SYNCRIP, SACM1L, METTL8, AGPS, TMEM79, TFCP2, NDRG1, PARP11, ORC4, ZNF429, USE1, EFEMP2, IGF2BP2, CCDC163, BICRA, NAB2, HINT2, FBXO45,
PRKCI, VOPP1, MORC2, URB1, BFSP1, DNAJB6, FAM204A, MARCHF4, ACACA, DDOST, ACTR1B, COL7A1, WSB2, C10orf55, NANOS3, C21orf91, UBE2B, RFX1, TXNL4B, THAP8, ASAH2B, TRAPPC8, PDHB, POLR2K, ZFP36L2,
PTPN13, MED22, MYO9B, SNAP25, AFF4, SMURF2, GOLPH3L, GATM, JMJD7, ZBED11, DERA, AGPAT4, CTU1, HSF2, PLPP3, MPDU1, NME7, FIZ1, PLEKHM1, PPP1R12B, LRRC23, PPP1R12A, ULBP2, ZBED8L, DAB2,
SHC4, C6orf141, COL9A2, MRPS24, SNX7, ANTKMT, PLEKHO1, POLG2, FHOD3, KMT2E, GORASP2, HSD17B7, KIAA1191, MRPL34, NIP7, APC, SOCS5, HNRNPM, EML2, NHLRC2, WARS2, PLS1, HNRNPD, TAF6, MID1IP1,
AP1S2, SIVA1, MAP2K7, ETAA1, RBBP6, KHDC4, DCAF1, SLC27A5, EIF3H, PLA2G4B, MEX3B, MLXIP, AMPD3, CREM, RNF168, SMIM7, NDUFAF5, GSK3A, GPC6, CFAP299, COG8, PHF21A, FAM174B, SYCE3, EPS15,
FBXL13, SRBD1, TESMIN, LRRC40, TYMP, PML, CASP4, TBX2, DNAH2, NOSIP, ALS2, ARHGEF12, MCMDC2, SS18, TRAPPC4, MCM5, EXOSC3, AK2, LRRC75B, CC2D2A, TIMM17A, GFM2, CPNE1, MB21D2, HAUS6,
ATF7IP2, TMEM11, KLHL26, EPAS1, AHCYL2, PPA1, TAOK1, RECQL4, ZMYND11, SHD, GDF9, RAP1GDS1, S100A10, ARHGEF2, CDC42SE1, ASAH1, C19orf73, LRRC24, RSPRY1, IPPK, FAM117B, FBXO30, RNASE4, PLEKHG2, PTCD3,
YIF1A, KIF2C, OCIAD1, FERMT1, GMPR2, TXNDC9, TMEM63B, ADAT1, BIN1, TMEM256-PLSCR3, GMPPA, RFT1, C16orf46, NR3C2, SMAD6, COQ10A, COMMD10, TMEM144, TTC32, NCOA5, FBXL5, ACYP2, VDAC1, SCAND1, CHMP4B,
AP1S3, ODC1, NDUFB6, SLC7A6OS, SUPT4H1, ERLIN1, DNAJC18, ALDH3A1, ULBP3, POLR1C, CNST, NABP1, MMS22L, TBCE, MXI1, UBR5, PMAIP1, ANKRD50, DET1, SH2D5, COL12A1, IFRD2, CLN6, KCNK1, BDH1,
SENP1, RAB10, MCAM, NDUFC2, ADGRB2, MADD, INMT-MINDY4, LIG1, CAPN15, HNRNPAB, EIF3L, HELQ, RINT1, TMEM131L, NT5M, ADGRE5, GSTO1, RFX3, HYCC1, TTC14, PCDH18, MTX1, ISG20, UNC45A, FNDC8,
WDFY2, RGS3, CHMP1B, SCNN1A, TOP3A, ZNF43, DNAAF19, NDUFS5, PPP1R10, DDAH1, HSPE1-MOB4, MARCKS, SEPTIN11, PRKDC, NUP98, GLCE, CENPU, LPCAT3, KPNA3, ATP13A1, ZNF749, CACNA1A, RPS6KA3, SPCS2, PBX1,
MEAF6, ZNF638, MAP3K11, AGGF1, MRPL33, SYTL2, TMSB4X, BAG3, CLN3, MSH5, HNRNPL, NFKBID, PMM1, WBP2, NOLC1, TMEM70, GINS2, RAD51D, SGIP1, FTO, DCSTAMP, DDHD1, ZNF250, HENMT1, VPS50,
DDX60L, GRB2, CASP3, DKFZp434P228, FEM1C, DPH6, C1QTNF9B, SAFB, LYSMD1, ECD, SGPP1, RC3H2, ZBTB26, RFX2, EIF2S3, ZNF785, PCBP1, SAE1, GLYCTK, NFYC, ZP1, MAP3K6, FOXP1, SHBG, DYM,
USP9X, ZBTB7C, CPQ, SASH1, TRPC4AP, SMPDL3A, CNTRL, OBI1, FDXACB1, RAB40C, MEPE, SEC61A2, EML6, ANKLE2, SAT1, C1QL4, CNOT12, TBC1D23, DLEU1, TFIP11, SEPTIN2, DPY30, HDAC5, TIGD1, SERPINE1,
SLC25A25, MBD6, CCT5, DSN1, MYLIP, ATP6V1E2, PAK1IP1, CENPN, PPIG, UQCRQ, TRAPPC6B, TSEN34, VMA22, BFAR, TPCN1, PCDHGA11, EFNB1, WDR5B, TIMM8A, ZDHHC4, NDUFAF4, IRF4, TTC5, APTX, CRY1,
SCOC, SMAP2, CIART, TSC1, APLP2, U2AF1L4, RBM33, GYG1, DYNLRB2, ETF1, EIF4B, DNAJB2, ATRX, HCN3, GCN1, MAIP1, TXNIP, FEM1A, YBX1, THOC6, DNHD1, RRP7A, SLC3A2, IPO9, JKAMP,
INTS3, RUBCN, HMG20B, HAUS5, THAP10, WDR70, EXD1, TOPORS, PARVA, BACH1, TCERG1, GALNT6, C22orf39, PPP1R3B, KDM3A, INMT, ZSCAN30, HARS2, SCAF1, PAXBP1, ARL2BP, GXYLT1, MEF2C, ABT1, TEX38,
LRRC57, BORCS8, PTS, CBX5, POLE4, CFAP298, CCND3, CDC42EP1, SKP2, CFL2, PLCD3, COL9A3, PRDX4, ATG2B, TCF12, ARL6IP6, C1QTNF9, ZNF687, UQCC5, GEMIN6, COG4, YIPF6, AKTIP, C1QTNF6, ATXN7L2,
ABHD14B, RAC1, RAD18, DGLUCY, TOMM34, MSMO1, ZNF451, LARP4, PBX2, SEC31A, UBE2C, EMC6, UTP3, LRBA, IFT56, TSKU, SPRY4, RFC3, GLO1, NAMPT, TRIQK, ZMYM4, WDR91, SKA2, LONP2,
BCL2L14, PPP2R2D, RLF, LTAP1, NXF1, STT3B, WEE1, EPHB3, WWC2, MEN1, ZNF837, VIRMA, SBK2, PYGO1, BCL2L1, H2BC5, NDUFAF1, BRI3, SLC38A9, KLC2, SLC4A8, ZNF846, MLF2, MED1, ALG10B,
ZNF844, RBM8A, TSPAN31, GNG2, EZH1, TMEM238, PRDX1, POC1A, NTMT1, SLC44A1, EEF1G, ACTR6, EEF1AKMT4-ECE2, BMPR2, MXD3, ORC1, SLC22A17, SIRAL2, TXNDC15, TMEM44, SRF, RCOR1, SLC4A7, TTC9, CLSPN,
SOHLH2, MAD1L1, TXLNB, TMEM69, ALG3, RBM3, SCN4B, MEMO1, SEL1L2, RARS2, RBM10, ZNF292, TCHP, OPN3, FOXO3, DR1, ORC3, PRDM11, SVBP, LIN7B, BLTP3B, TMEM200B, DHTKD1, KMT2D, LMF1,
CCDC190, TIMMDC1, PHLPP1, TFG, SWI5, PURA, AEBP2, SELENBP1, CD47, EZH2, HEMK1, ZNF644, PLD3, RIOK2, TMEM106A, HOMEZ, SCO2, PIGF, PJVK, BORCS7, ZCWPW1, UCK2, FYCO1, SLC25A38, RARG,
MARS2, TOM1L2, STKLD1, ZCCHC17, SEMA4B, NDUFC2-KCTD14, ARPC4, SART3, HSPA9, CHAF1A, PHF6, EFTUD2, LMAN2, CYB5R4, HYOU1, CDC42BPA, GJB3, CELSR3, ZNF695, TMEM131, VRK2, PBRM1, RMI1, MIS18A, TREX1,
SSX2IP, SERTAD3, TIGD6, SREBF1, VAV2, CSTF3, RAB2B, SNIP1, SLC2A1, ACBD4, CYP20A1, TCEANC, TAF15, CAAP1, PLEKHF2, NSFL1C, GPS2, TTC7A, CASP8, ZNF354B, PET100, EWSR1, SDC2, ATN1, NUDT1,
SHROOM2, LRRIQ3, WDR77, THAP1, TRAM1L1, EIF5A2, DCLRE1B, HTT, SIAH1, LCMT1, SLC44A3, SLC6A6, PDSS2, CHML, MT1E, GLUL, NEDD8-MDP1, CCDC15, LRRC46, TSPYL2, DEGS1, CENPX, TUBA4A, SUMO1, UBQLN1,
PAM, H2AC6, THBS4, RFX5, STK32C, MAPK1IP1L, SERPINH1, NHLRC1, ADPRM, DCAF16, ZSCAN31, TMC6, CFAP68, TTC27, PROS1, VAMP3, RAB5A, TNKS2, CENPQ, MX1, ANLN, SPIN1, TJP3, UBXN6, CENPO,
GEMIN4, H2BC9, XRCC2, DNAI7, PTPN11, H2BC15, NCOR1, SEC61A1, DNAJB4, REG4, RBM48, FAP, AOX1, COPS7B, ZSCAN5A, MYO10, CYTH2, MSH4, SPG21, ZNF326, TSSK3, EFHC2, RSBN1, ATP6V1H, TACC1,
NNMT, UROS, TEDC2, ZNF653, KCTD7, LRRC27, CTSC, TRIM6-TRIM34, IL1R1, TYMS, NUPR1, RECQL, POC1B-GALNT4, MTUS1, FKBP1A, FIBP, CFH, KATNIP, RFWD3, CBFA2T2, SLC35A5, COPG1, CLTA, HNRNPDL, PACC1,
AKR1B1, SLC33A1, MRPL19, MRPS26, LIN54, USP16, KCTD16, FANCG, MBOAT7, WDR90, GABARAPL1, DYNC1LI1, DUSP23, TRAPPC5, TOMM40, VDAC3, CCN2, RRAGC, DOC2A, TMEM222, CCDC127, SERBP1, NCK1, SLC25A13, GRK6,
KXD1, EFCAB5, ATXN2, PAN2, SEC14L1, VRK1, CARS2, TMX4, MACROH2A2, PEX19, NCBP2, SPA17, NAA25, NCAPD3, ZFYVE21, BRME1, RPS6, ZNF350, TIGD2, RBMX, TFB1M, THY1, LAP3, ACD, YWHAB,
DRC10, MT1G, CHN1, RPL27, RHBDF1, SPTAN1, NOXA1, ATP2A1, TMEM219, LRRC45, CCNE1, MCMBP, ORMDL2, HNRNPK, EPHA1, SAV1, CLCN6, POLR2M, C1orf74, CAB39, ASF1A, BNIP2, UBAC1, GPR21, PCNX1,
STK4, CFAP97, KIAA1586, PER1, HRH1, MBTD1, GOLGB1, RPS6KC1, MRPL45, UBE2Q2, TNRC6C, ARHGEF40, RFX7, DDHD2, UBE3A, AMZ2, ARFIP1, KIAA0753, SNAP23, SLC25A3, METTL18, SPIN3, STX18, UVRAG, ETFDH,
OLA1, SNRPG, CSTF2, MT2A, RABGGTA, TIPRL, SAC3D1, SALL1, LCMT2, GPR63, NFKBIA, NFE2L1, FBLN7, RFFL, NDST1, HECTD2, FLOT1, FAF1, HNRNPC, RBM41, LAT2, STT3A, ALCAM, SUB1, ETS2,
USP19, OLFML3, RPF1, NTAQ1, TMTC3, ADIPOR1, ZBTB44, EML4, WDTC1, SEC23B, MGAT1, SCYL3, RPS29, RAB27A, POLR2C, MARK3, CD81, WDR44, CRTC1, BANP, RAD23A, TEX10, CKS2, INAFM1, RAD1,
ALDH6A1, ATAD3B, ELP3, GTF2A2, ZNF34, CREBRF, MGME1, NQO1, CTNS, SLC25A12, METTL2A, ERICH1, HIRA, PRPF40A, BMAL2, EEF1E1, CRADD, BNC2, ZNF510, PHB2, ELF1, C18orf32, PITHD1, HIF3A, TXNDC12,
C9orf72, NOG, SSBP2, SOX15, KIF17, MAP3K2, RTN4, CTNND1, TAF1A, MEX3D, TRPV2, PTK2B, EEA1, PLEKHJ1, FANCM, C5orf24, EIF2S2, LBR, CUL4B, PSMB4, GSTCD, TBCC, MAGT1, MOV10L1, CDK6,
PCSK5, SFPQ, SPG11, POLM, NKIRAS1, STPG1, NUCB1, COL4A2, SCARB2, MCM10, MT1F, PRSS27, REEP4, CDC25B, FMN2, RIPOR3, ZBTB4, SPRTN, MATCAP1, BSDC1, GCLM, ESF1, PPID, DKK2, PLD1
